Organism: Mus musculus
Source: Mouse Genome Informatics, Mammalian Phenotype annotations of single-gene genotypes

Genes whose perturbation gives this phenotype (5):
- Actn4 (actinin alpha 4): Actn4<tm1a(EUCOMM)Wtsi>/Actn4<tm1a(EUCOMM)Wtsi>
- Morc2a (microrchidia 2A): Morc2a<em1(IMPC)Wtsi>/Morc2a<em1(IMPC)Wtsi>
- Adamts3 (ADAM metallopeptidase with thrombospondin type 1 motif 3): Adamts3<tm1b(KOMP)Wtsi>/Adamts3<tm1b(KOMP)Wtsi>
- Nsun2 (NOL1/NOP2/Sun domain family member 2): Nsun2<tm1a(EUCOMM)Wtsi>/Nsun2<tm1a(EUCOMM)Wtsi>
- H13 (histocompatibility 13): H13<tm1b(KOMP)Wtsi>/H13<tm1b(KOMP)Wtsi>

Phenotype: persistent dorsal ophthalmic artery
the artery originates from the cavernous segment of the internal carotid artery and enters the orbit via the superior orbital fissure
Identifier: MP:0013992
Parent terms: is a abnormal artery development; is a abnormal ophthalmic artery morphology
